# epithelial to mesenchymal transition involved in cardiac fibroblast development

Organism: Homo sapiens
Source: miEAA, miRPathDB GO Biological process mature

microRNAs (4):
- hsa-miR-548ae-3p
- hsa-miR-548aq-3p
- hsa-miR-548x-3p
- hsa-miR-548aj-3p
